Relations of Homo sapiens TOP1 in MSigDB transcription factor motif sets, through Pathway Commons

TOP1 has its expression controlled by ATF1; ATF3; ATF6; CEBPA; CEBPB; FOXN1; FOXO4; GFI1; HLF; IRF1; IRF8; LEF1; MAX; MEF2A; MEIS1; MYC; MYCN; NRF1; POU3F2; SMAD3; SOX9; SP1; SRF; STAT1; STAT2.
TOP1 has its expression controlled by TFDP1.